Organism: Danio rerio
Source: FishEnrichr library Phenotype GeneRIF
Set type: genes linked to the term through PubMed papers that mention both

Genes (19):
tbx16, gdf3, grem1a, apoc1, brd2a, and1, smad3a, nog2, dcaf7, ndr1, cyp26a1, zmiz2, 192346, nomo, bmp4, bmp2b, clocka, nr2f1b, en1a

Set: ventral mesenchyme
